# Antibody Deficiency Syndrome

Organism: Homo sapiens
Source: Harmonizome dataset DisGeNET Gene-Disease Associations
Set type: disease
Association: gene-disease associations curated from genetic association studies
Measurement: genetic association by data aggregation from genome-wide association and other genetic association studies

Genes (21):
- C4A (complement C4A (Chido/Rodgers blood group))
- C3 (complement C3)
- CD3E (CD3 epsilon subunit of T-cell receptor complex)
- LEPR (leptin receptor)
- C8A (complement C8 alpha chain)
- TNFRSF13B (TNF receptor superfamily member 13B)
- C1QB (complement C1q B chain)
- DNMT3B (DNA methyltransferase 3 beta)
- CD28 (CD28 molecule)
- ZAP70 (zeta chain of T cell receptor associated protein kinase 70)
- ICOS (inducible T cell costimulator)
- C5 (complement C5)
- CD36 (CD36 molecule (CD36 blood group))
- CD81 (CD81 molecule)
- EPG5 (ectopic P-granules 5 autophagy tethering factor)
- FCN3 (ficolin 3)
- CFD (complement factor D)
- CFH (complement factor H)
- C8B (complement C8 beta chain)
- C9 (complement C9)
- CACNA1C (calcium voltage-gated channel subunit alpha1 C)

Link: https://www.disgenet.org/browser/0/1/0/C0003257
